Organism: Homo sapiens
Source: Gene Ontology annotations
Aspect: molecular function
Evidence codes: IDA direct assay

Genes annotated directly (1):
- PIGB (phosphatidylinositol glycan anchor biosynthesis class B): enables, IDA PMID:8861954

GO term: dol-P-Man:Man(2)GlcN-acyl-PI alpha-1,2-mannosyltransferase activity
Catalysis of the transfer of an alpha-D-mannosyl residue from dolichol-P-mannose to Man(2)-GlcN-acyl-PI, forming an alpha-(1->2)-D-mannosyl-D-mannose linkage. This transfers the third mannose to the GPI precursor.
Identifier: GO:0120564
Synonyms: glycosylphosphatidylinositol-mannosyltransferase III activity; GPI-MT-III activity
Parent terms: is a alpha-1,2-mannosyltransferase activity; is a GPI mannosyltransferase activity
